GO term: subapical complex
Species: Macaca mulatta
Database: Gene Ontology annotations
Description: The most apical region of the lateral plasma membrane of an invertebrate epithelial cell. The subapical complex lies above the zonula adherens and the septate junction, and is comparable to the position of the tight junction of vertebrate cells.
Identifier: GO:0035003
Parent terms: is a plasma membrane protein complex; part of apical junction complex
Aspect: cellular component
Evidence codes: IEA electronic annotation

Genes annotated directly: part of, IEA (5):
MPDZ, PATJ, CRB1, CRB3, CRB2
